Organism: Homo sapiens
Source: Harmonizome dataset DisGeNET Gene-Disease Associations
Set type: disease
Association: gene-disease associations curated from genetic association studies
Measurement: genetic association by data aggregation from genome-wide association and other genetic association studies

Genes (35):
- IL6 (interleukin 6)
- TNF (tumor necrosis factor)
- CASP3 (caspase 3)
- TTR (transthyretin)
- BAX (BCL2 associated X, apoptosis regulator)
- CHGA (chromogranin A)
- EPHA2 (EPH receptor A2)
- PITX3 (paired like homeodomain 3)
- CXCL8 (C-X-C motif chemokine ligand 8)
- HP (haptoglobin)
- BSG (basigin (Ok blood group))
- ACE (angiotensin I converting enzyme)
- GPT (glutamic--pyruvic transaminase)
- TNNI3 (troponin I3, cardiac type)
- HMOX1 (heme oxygenase 1)
- SIRT2 (sirtuin 2)
- EXTL3 (exostosin like glycosyltransferase 3)
- PCYT1A (phosphate cytidylyltransferase 1A, choline)
- AVP (arginine vasopressin)
- REN (renin)
- SELE (selectin E)
- LCN2 (lipocalin 2)
- ACE2 (angiotensin converting enzyme 2)
- IL1B (interleukin 1 beta)
- PLAT (plasminogen activator, tissue type)
- NOS3 (nitric oxide synthase 3)
- HSP90AA1 (heat shock protein 90 alpha family class A member 1)
- CX3CL1 (C-X3-C motif chemokine ligand 1)
- HSPA4 (heat shock protein family A (Hsp70) member 4)
- MMP9 (matrix metallopeptidase 9)
- PPIA (peptidylprolyl isomerase A)
- CX3CR1 (C-X3-C motif chemokine receptor 1)
- PGRMC1 (progesterone receptor membrane component 1)
- BCL2 (BCL2 apoptosis regulator)
- PTX3 (pentraxin 3)

Set: Acute Pulmonary Embolism
Link: https://www.disgenet.org/browser/0/1/0/C2882221
